Megaloblastic anemia-immunodeficiency due to folate transporter 1 deficiency
Homo sapiens, Orphanet rare diseases and associated genes

Identifier: ORPHA:661412
Parent terms: is a Disorder of folate metabolism and transport; is a Constitutional megaloblastic anemia due to folate metabolism disorder; is a Syndrome with combined immunodeficiency

Associated genes (1):
- SLC19A1 (solute carrier family 19 member 1): disease-causing germline mutation(s), PMID:32276275
